histone H3K27 methyltransferase activity
Sus scrofa, Gene Ontology annotations

Catalysis of the reaction: S-adenosyl-L-methionine + histone H3 L-lysine (position 27) = S-adenosyl-L-homocysteine + histone H3 N6-methyl-L-lysine (position 27). This reaction is the addition of a methyl group to the lysine residue at position 27 of the histone H3 protein.

Identifier: GO:0046976
Synonyms: histone H3K27 methylase activity; histone lysine N-methyltransferase activity (H3-K27 specific); histone methylase activity (H3-K27 specific); histone methylase activity (H3-K56 specific); histone methyltransferase activity (H3-K27 specific); histone-H3K27 methyltransferase activity
Parent terms: is a protein-lysine N-methyltransferase activity; is a histone H3 methyltransferase activity
Child terms with annotated genes: histone H3K27 trimethyltransferase activity (3); histone H3K27 dimethyltransferase activity (1)
Aspect: molecular function
Evidence codes: IEA electronic annotation

Genes annotated directly (1):
- JARID2 (jumonji and AT-rich interaction domain containing 2): contributes to, IEA

Genes annotated directly: enables, IEA (4):
- EHMT2 (euchromatic histone lysine methyltransferase 2)
- EZH2 (enhancer of zeste 2 polycomb repressive complex 2 subunit)
- EZH1 (enhancer of zeste 1 polycomb repressive complex 2 subunit)
- NSD3 (nuclear receptor binding SET domain protein 3)
